# bundle of His cell to Purkinje myocyte communication by electrical coupling

Organism: Bos taurus
Source: Gene Ontology annotations
Aspect: biological process
Evidence codes: IEA electronic annotation

The process that mediates signaling interactions between a bundle of His cardiac muscle cell and a Purkinje myocyte by transfer of current between their adjacent cytoplasms via intercellular protein channels.

Genes annotated directly (1):
- GJA5 (gap junction protein alpha 5): involved in, IEA

Identifier: GO:0086054
Synonyms: bundle of His cardiac muscle cell to Purkinje myocyte communication by electrical coupling
Parent terms: is a cell communication by electrical coupling involved in cardiac conduction; is a bundle of His cell to Purkinje myocyte communication
